Organism: Homo sapiens
Source: Enrichr library Rare Diseases GeneRIF ARCHS4 Predictions
Set type: genes associated with a disease
Resource: https://www.ncbi.nlm.nih.gov/gene/about-generif

Genes (200):
ORM2, TNFRSF1B, APOL6, HP, ASGR2, ZC3H12A, OGFR, PILRA, ITIH1, GAA, TEP1, GRINA, UGT2B7, PIK3R5, CYP27A1, IRAK2, EPHX1, PFKFB3, CERS2, F11, ISY1-RAB43, ACSM2A, C3, SELENOP, MOB3C,
FGA, HGD, PIK3AP1, PLEKHO2, IFNGR2, IGF2R, CYP4F3, ABCB4, TMBIM1, SLC43A2, TICAM1, PROC, ACSM5, LAMP1, HPN, SLC2A2, TLN1, FMO5, SLCO2B1, PRKCD, EHBP1L1, VNN1, PPARD, ZNF592, PLXNB2,
TLR4, ELF4, TLR2, MINK1, ITIH4, SLC15A3, TPCN1, TNIP1, ARHGAP31, CPB2, ANXA11, GK, F2, INF2, NUCB1, NR1I2, EHD1, CREG1, TBC1D2B, ZSWIM8, TRIM25, A1CF, ICAM1, NPL, PLEKHM2,
GAK, NCF2, SIRPA, SOD2, MYO9B, FOSL2, ANO6, TMT1A, TMEM127, ELL, PAH, WDR81, NINJ1, ALDH4A1, PPP1R12C, SLC22A1, SRC, POR, C1RL, CTSZ, FTCD, F9, TJP2, AMPD3, APOC1,
ABCD1, HPR, APOH, MAPKAPK2, VASP, SLC36A1, RAB35, NFKB2, ITIH3, TMEM63B, SQOR, AQP9, HELZ2, CSF1R, MVP, UNC93B1, LILRB4, CFB, IL13RA1, H6PD, CHST15, BCL3, SIGLEC1, C8B, ARHGEF10L,
DNM2, LRP10, OSCAR, CHMP4B, CFLAR, SEC16B, ARHGEF11, FURIN, PICALM, C4A, CXCL16, STAT6, KHNYN, AP5B1, SPSB1, TNS3, RXRA, SERPINA1, CD14, N4BP1, HCK, CD68, HAO1, CYP2C9, PNPLA6,
TAOK2, NR1H4, ATRN, MAT1A, RAPGEF1, APOC4-APOC2, C1QC, FCGRT, PTPRJ, SUSD6, PACSIN2, STX11, TGOLN2, AGPAT3, TYMP, TNFAIP2, SIGLEC9, EMILIN2, ARAP1, TOM1, TRAPPC10, CEBPB, SBNO2, C8A, RP5-966M1.6,
ALB, MAN2B1, PLG, CCR1, TCIRG1, LILRB2, FGL1, ANGPTL3, ARG1, ZFYVE26, RAB20, ACAA1, OSGIN1, STK40, ZDHHC5, ZNF710, MGAT1, GRN, RNF19B, C2, FLVCR2, ACSL1, PSAP, GNS, ITGAX

Set: Congenital nonhemolytic jaundice
